Transcription factor: NFIL3 (nuclear factor, interleukin 3 regulated)
Species: Homo sapiens
Database: TransmiR v3, ChIP-seq

Level 1: binding at a predicted promoter (135):
- hsa-mir-1-1
- hsa-mir-101-1
- hsa-mir-101-2
- hsa-mir-10398
- hsa-mir-107
- hsa-mir-11401
- hsa-mir-1185-1
- hsa-mir-1185-2
- hsa-mir-12119
- hsa-mir-12136
- hsa-mir-1243
- hsa-mir-1256
- hsa-mir-1257
- hsa-mir-1284
- hsa-mir-1296
- hsa-mir-1301
- hsa-mir-1302-10
- hsa-mir-1303
- hsa-mir-1304
- hsa-mir-130a
- hsa-mir-133a-2
- hsa-mir-153-2
- hsa-mir-181a-2
- hsa-mir-181b-2
- hsa-mir-22
- hsa-mir-2277
- hsa-mir-26a-2
- hsa-mir-3116-2
- hsa-mir-3122
- hsa-mir-3132
- hsa-mir-3137
- hsa-mir-3138
- hsa-mir-3145
- hsa-mir-3148
- hsa-mir-3150b
- hsa-mir-3160-1
- hsa-mir-3193
- hsa-mir-32
- hsa-mir-326
- hsa-mir-33b
- hsa-mir-3649
- hsa-mir-3655
- hsa-mir-3664
- hsa-mir-3666
- hsa-mir-3671
- hsa-mir-3680-2
- hsa-mir-371b
- hsa-mir-381
- hsa-mir-3926-1
- hsa-mir-3928
- hsa-mir-4312
- hsa-mir-4317
- hsa-mir-4437
- hsa-mir-4444-1
- hsa-mir-4470
- hsa-mir-4479
- hsa-mir-4503
- hsa-mir-4511
- hsa-mir-4526
- hsa-mir-4637
- hsa-mir-4665
- hsa-mir-4672
- hsa-mir-4678
- hsa-mir-4696
- hsa-mir-4706
- hsa-mir-4710
- hsa-mir-4729
- hsa-mir-4746
- hsa-mir-4757
- hsa-mir-4761
- hsa-mir-4784
- hsa-mir-4793
- hsa-mir-4796
- hsa-mir-487b
- hsa-mir-489
- hsa-mir-4999
- hsa-mir-5093
- hsa-mir-5186
- hsa-mir-5187
- hsa-mir-5190
- hsa-mir-539
- hsa-mir-544a
- hsa-mir-548h-2
- hsa-mir-548s
- hsa-mir-548v
- hsa-mir-549a
- hsa-mir-5584
- hsa-mir-568
- hsa-mir-5696
- hsa-mir-5707
- hsa-mir-582
- hsa-mir-583
- hsa-mir-591
- hsa-mir-595
- hsa-mir-601
- hsa-mir-606
- hsa-mir-6072
- hsa-mir-6077
- hsa-mir-608
- hsa-mir-621
- hsa-mir-6513
- hsa-mir-6529
- hsa-mir-653
- hsa-mir-655
- hsa-mir-661
- hsa-mir-6715b
- hsa-mir-6716
- hsa-mir-6730
- hsa-mir-6745
- hsa-mir-6749
- hsa-mir-6750
- hsa-mir-6753
- hsa-mir-6772
- hsa-mir-6775
- hsa-mir-6777
- hsa-mir-6784
- hsa-mir-6787
- hsa-mir-6796
- hsa-mir-6814
- hsa-mir-6843
- hsa-mir-6859-2
- hsa-mir-6867
- hsa-mir-7-3
- hsa-mir-7109
- hsa-mir-7150
- hsa-mir-7161
- hsa-mir-7704
- hsa-mir-7973-1
- hsa-mir-8059
- hsa-mir-8082
- hsa-mir-8086
- hsa-mir-885
- hsa-mir-889
- hsa-mir-933
- hsa-mir-9898

Level 2: binding at a promoter supported by high-throughput data (45):
hsa-mir-5047 hsa-mir-1227 hsa-mir-4506 hsa-mir-375 hsa-mir-6802 hsa-mir-33a hsa-mir-3680-1 hsa-mir-3651 hsa-mir-4485 hsa-mir-6883 hsa-mir-4448 hsa-mir-6516 hsa-mir-6803 hsa-mir-1236 hsa-mir-3189 hsa-mir-4263 hsa-mir-6789 hsa-mir-647 hsa-mir-6878 hsa-mir-6846 hsa-mir-1914 hsa-mir-5094 hsa-mir-1288 hsa-mir-138-2 hsa-mir-5091
hsa-mir-4727 hsa-mir-6859-3 hsa-mir-3064 hsa-mir-3146 hsa-mir-5009 hsa-mir-21 hsa-mir-6758 hsa-mir-3115 hsa-mir-4435-2 hsa-mir-3128 hsa-mir-4646 hsa-mir-6804 hsa-mir-3921 hsa-mir-7850 hsa-mir-4721 hsa-mir-6766 hsa-mir-548o-2 hsa-mir-6889 hsa-mir-6866 hsa-mir-5591
